Transcription factor: NR2F1 (nuclear receptor subfamily 2 group F member 1)
Species: Homo sapiens
Database: ChEA3, Enrichr query co-occurrence library
Content: the 300 genes that most often appear with the factor in gene lists submitted for enrichment analysis

Co-occurring genes (299):
NR2F2, EGR1, PXDN, DLEC1, DDR2, MEIS2, IGFBP5, JUN, FOS, CCN2, ID2, ID3, DCN, IGFBP3, TIMP3, NFIB, BHLHE40, NFIA, SOX9, DUSP6, MEF2C, NR4A2, COL1A1, THBS1, FN1,
TGFB2, PTN, CDH2, LRIG1, CDH11, COL1A2, COL3A1, SERPINB8, SPARC, NRP1, CCN1, EBF1, VIM, RGS2, CXCL10, ZEB2, SGK1, PLPP3, NCOA3, NTRK2, SLIT2, VCAN, CAV1, MEIS1, CYP1B1,
SERPINE2, TINAGL1, TCF7L2, PDGFRB, PDGFRA, CXCL12, DPYSL3, TNC, TGFBI, DPYSL2, COL5A1, EFNB2, ID4, FOXC1, EGR2, LPAR1, ACTA2, KLF4, GJA1, PXMP2, EFEMP1, CCND1, SOX4, WNT5A, ADAMTS1,
PBX1, COL5A2, GASK1B, COL4A1, NPRL3, FGFR1, DDIT4, MLF2, FST, AKAP12, FLRT2, PRSS23, GAS1, ZFHX4, BASP1, NREP, SFRP1, MRTFA, AURKB, IRS1, ZFP36L1, FBN1, CCDC80, CITED2, SEMA3C,
ID1, COL4A2, NFIX, CXCR4, TAGLN, SOX11, ETV1, PLAT, SPARCL1, ENC1, MAF, TRIB2, MYLK, OSER1, BMP4, PDGFC, TXNIP, NUAK1, CCL2, MYC, EPAS1, IGFBP4, COL6A1, SOX2, CCND2,
DUSP12, FAT4, CLU, SULF1, POSTN, LUM, IGFBP2, IGFBP6, MGP, PTP4A3, PCDH7, GNG11, SULF2, SMIM29, CADM1, ALCAM, FZD9, PRNP, COL6A3, MAP1B, CAMK2N1, IGFBP7, EPHA4, PCDHB16, RHOB,
MN1, CPE, DACH1, ETS1, SLC1A3, EPHA3, CDKN1A, MAFB, SERPINE1, PHLDA1, FSTL1, NELL2, CXXC1, GATD3, BDNF, VCAM1, LOX, JUNB, BCL6, HTRA1, TBX2, COL12A1, MARCKS, ANXA1, HEY1,
PIK3R1, ROBO1, LHX2, LHFPL6, DCLK1, TFPI, CADPS2, HOOK2, ATF3, MATN2, PRRX1, OLFML3, FZD2, ENPP2, ITM2C, F2R, KITLG, HHAT, MYL9, FZD1, ARID5B, RUNX1, SEMA3A, TPM1, MMP2,
PCDH9, TGFBR3, MEST, NDRG1, EDNRB, SCARA3, DKK1, LIMCH1, PTGS2, ADM, SFRP2, IGF2, SPRY1, DUSP4, FHL2, ARID4A, PCDH18, SELENOP, COL8A1, RGS4, RUNX1T1, LEF1, MGLL, LTBP3, SNAI2,
DDAH1, EDN1, EMP1, MECOM, PEG10, PLK2, METAP2, LGALS1, ZEB1, DAB2, ALDH1A1, JAG1, DHRS3, PMEPA1, CAVIN2, LAMA4, HOOK1, AXL, PGF, TUBB2B, AHNAK, BMP2, PTX3, NCAM1, MCAM,
NPPC, FBLN5, TWIST1, CKB, TUBA1A, GDF15, PLPPR3, EPHA7, RELN, TGM2, CD44, CDKN1C, INHBA, COL11A1, CACNA1A, GAS6, ZBTB16, CFH, CPA4, ABCA1, HOXA5, SPOCK1, POLR2D, MARCKSL1, CTDSP2,
RND3, CEBPD, TSHZ3, ANGPT1, PAX6, SIX1, NR4A1, NEDD9, CNTN1, KIT, SERPINH1, TIMP2, FLRT3, FGFR3, IRX3, EFNA5, SPRY2, C3, RARB, LOXL2, BCL11A, S1PR3, ARRDC3, IER3
